# PMC7726447-mmc2.xlsx-DESeq2 Empty Vs Sh Up-1 Up Regulated Genes 68

Organism: Homo sapiens
Source: Enrichr library Rummagene signatures
Set type: gene sets mined from supplementary tables of open-access papers
Resource: https://rummagene.com/

Labelled up (69):
ALPG ALPI ALPP ARHGAP28 ARHGAP42 ARRDC3 ATXN1 BMF C1QTNF6 CALB2 CNIH3 COL16A1 COL1A1 COL5A1 CREB3L1 CSF1 CSPG4 CYP1B1 DACT1 DDIT4 DUSP10 DYSF EGLN3 EPAS1 EYA4
FAT3 FRZB GALNT3 GPRC5C HSPB8 IER5L IL18 IL7R KLF5 KRT8 KSR1 LIPG MAFB MEST MMP2 MYPN NCAM2 NNMT NR6A1 OLFML2A PADI1 PAPPA PLAC8 PLPP4 RNF122
S100A4 SCG2 SERPINF1 SIPA1L2 SLC2A14 SLC2A3 SMAD6 SMIM3 SNAI1 SPARC STRA6 SYTL5 TGFB2 TIMP3 TSPAN2 TSPAN9 TUBB2A VSIR ZCCHC24

Study: PMC7726447
